ZDHHC11
Homo sapiens, Enrichr library BioPlex 2017

Set type: proteins that physically interact with the named protein or belong to its complex
Resource: http://bioplex.hms.harvard.edu/

Genes (10):
PPM1A, EFNB1, FAM241A, MAPK3, LNPK, GLMN, APOB, RETREG2, FGFR1, ANKRD13A
